Organism: Homo sapiens
Source: DSigDB
Evidence: ChEMBL activity

Targets (1):
- OPRM1 (opioid receptor mu 1)

Compound: DAMGO
